Organism: Bos taurus
Source: Gene Ontology annotations
Aspect: biological process
Evidence codes: ISS sequence or structural similarity

Genes annotated directly (1):
- ADIPOQ (adiponectin, C1Q and collagen domain containing): involved in, ISS

GO term: endocrine signaling
The transfer of information from one cell to another, where an endocrine hormone is transported from the signal-producing cell to the receiving cell via the circulatory system (via blood, lymph or cerebrospinal fluid). The signaling cell and the receiving cell are often distant to each other.
Identifier: GO:0038002
Synonyms: endocrine signalling
Parent terms: is a cell-cell signaling; part of endocrine process
